Organism: Homo sapiens
Source: DSigDB
Evidence: text mining of abstracts

Genes named with it (65):
- ABCA1 (ATP binding cassette subfamily A member 1): PMID 22089663, 22828150, 19931259, 20398663, 21987297, 23688787
- ACKR5 (atypical chemokine receptor 5): PMID 20222120, 21633533, 20968181, 23381627, 21806815, 21806815
- AHR (aryl hydrocarbon receptor): PMID 21374063, 20231854, 21321579, 21858153, 24518984
- AURKB (aurora kinase B): PMID 22093175, 22275310, 23381627, 21321579, 21438094, 24495471
- CASP3 (caspase 3): PMID 24105395, 24720832, 24392305, 24335753, 25021968, 21199330
- CBL (Cbl proto-oncogene): PMID 21736821, 21109419, 24763687, 20422041, 20422041, 20537136
- CD4 (CD4 molecule): PMID 20442871, 23776480, 22241684, 24465791, 22009715, 21931623
- CD8A (CD8 subunit alpha): PMID 20442871, 23793223, 24038154, 24604303, 19785028, 20537136
- CLDN2 (claudin 2): PMID 22946046, 23447577, 23971882, 22081509, 23306855, 24030525
- COL2A1 (collagen type II alpha 1 chain): PMID 22471457, 24282287, 24126910, 25011266, 22552367, 21367960
- COTL1 (coactosin like F-actin binding protein 1): PMID 23657568, 24894865, 20703838, 24503767, 23766441, 23766441
- CXCL1 (C-X-C motif chemokine ligand 1): PMID 23640071, 23797361, 24894865, 20079348, 24733425, 21060867
- CYP2C8 (cytochrome P450 family 2 subfamily C member 8): PMID 21374063, 21321579, 23118901, 22982628, 21081470, 21081470
- DDR2 (discoidin domain receptor tyrosine kinase 2): PMID 21741923, 22537838, 23824743, 23468885, 21233279
- EGFR (epidermal growth factor receptor): PMID 21350188, 23426968, 23426968, 22815940, 20637112, 20498653
- F9 (coagulation factor IX): PMID 23447577, 23673000, 21199654, 22081509, 24710407, 21840293
- FOXP3 (forkhead box P3): PMID 20848481, 21736821, 23000912, 24465791, 23936123, 21806815
- GPX1 (glutathione peroxidase 1): PMID 21826154, 24743300, 21199330, 22846079, 22325177
- HEBP1 (heme binding protein 1): PMID 24311782, 19959557, 23494124, 23494124, 23326291
- HLA-DRB5 (major histocompatibility complex, class II, DR beta 5): PMID 22344932, 24092752, 23851050, 21762661, 21762661
- ICAM1 (intercellular adhesion molecule 1): PMID 22998024, 22998024, 20008145, 24411672, 21930116
- IFNA1 (interferon alpha 1): PMID 21471567, 23851050, 21806815, 23429443, 23638007, 24521520
- IFNG (interferon gamma): PMID 22241684, 22508383, 20735154, 20637373, 19828878, 24040033
- IGKV1-27 (immunoglobulin kappa variable 1-27): PMID 22595989, 19912257, 21624200, 21624200, 23070952
- IL10 (interleukin 10): PMID 22072824, 22192184, 22612918, 21469118, 21683076, 21204854
- IL12B (interleukin 12B): PMID 23758110, 22844504, 22383080, 19428234, 22190029, 24028683
- IL18 (interleukin 18): PMID 20303296, 20442201, 23075874, 21565393, 23690441, 22236013
- IL1B (interleukin 1 beta): PMID 23577872, 20303296, 19940103, 20398663, 20442201, 20442201
- IL27 (interleukin 27): PMID 22346784, 20467900, 22013382, 24529703, 20310011, 22612918
- IL36G (interleukin 36 gamma): PMID 24030327, 22057112, 23690441, 23684440, 23684440, 23674871
- IL4 (interleukin 4): PMID 22346784, 22612918, 23000912, 23657568, 21295288, 20300439
- IL6 (interleukin 6): PMID 20467900, 22550345, 24973456, 23500058, 21801866, 21958119
- INS (insulin): PMID 22525877, 21214425, 21958119, 22509338, 21068720, 21544082
- IRF6 (interferon regulatory factor 6): PMID 21109593, 24918016, 21166993, 21067563, 23259641, 22466098
- ISYNA1 (inositol-3-phosphate synthase 1): PMID 19616930, 20848615, 23758110, 22998024, 22618200, 24492412
- JUP (junction plakoglobin): PMID 21484275, 24648099, 19956864, 23419360, 23395091, 24894865
- LEP (leptin): PMID 20940665, 20072791, 24025712, 23761791, 21544082
- LYZ (lysozyme): PMID 21835415, 21930277, 24684707, 23520000, 24099781
- MMP9 (matrix metallopeptidase 9): PMID 20068187, 20068187, 21295288, 23471340, 23766441, 23766441
- MPO (myeloperoxidase): PMID 20084676, 21466042, 20310011, 21901261, 21744424, 21910167
- MUC3B (mucin 3B, cell surface associated): PMID 20211273, 20211273, 20703838, 24503767, 21930116
- MYC (MYC proto-oncogene, bHLH transcription factor): PMID 23640071, 23640071, 23555575, 21081470, 24067901, 23376423
- NELFCD (negative elongation factor complex member C/D): PMID 22346784, 24787575, 21898680, 23361573, 20347874, 22009715
- NFKB1 (nuclear factor kappa B subunit 1): PMID 20423343, 19940103, 20398663, 19572375, 19714745, 24684107
- NFKB2 (nuclear factor kappa B subunit 2): PMID 21837773, 20872832, 20398663, 19912257, 20581238, 24082036
- OPTN (optineurin): PMID 23795660, 23447577, 20084281, 20211273, 21193045, 23041326
- PALS2 (protein associated with LIN7 2, MAGUK p55 family member): PMID 22246420, 23052552, 21041407, 23485588, 20058031, 21374063
- PNPLA3 (patatin like domain 3, 1-acylglycerol-3-phosphate O-acyltransferase): PMID 21958119, 24251701, 21958077, 22909126, 22198319
- POLD4 (DNA polymerase delta 4, accessory subunit): PMID 22406106, 22089663, 19931259, 23381627, 23758110, 23337347
- PPARG (peroxisome proliferator activated receptor gamma): PMID 20089779, 22509338, 20537136, 23337347, 23625042
- PTPRC (protein tyrosine phosphatase receptor type C): PMID 23052552, 19242798, 23638007, 23518812, 21712022
- REG3A (regenerating family member 3 alpha): PMID 23022186, 23429443, 23690441, 22419609, 22419609
- SLC52A2 (solute carrier family 52 member 2): PMID 20339899, 23851050, 23118901, 24492412, 23674610, 22815676
- SLC7A1 (solute carrier family 7 member 1): PMID 23783813, 20452077, 22153518, 22552367, 22906779, 24743300
- SNRPB (small nuclear ribonucleoprotein polypeptides B and B1): PMID 24220200, 20435416, 25055676, 22097079, 23409452, 22707057
- ST14 (ST14 transmembrane serine protease matriptase): PMID 23447577, 23447577, 23447577, 22081509, 22081509, 21840293
- STAT3 (signal transducer and activator of transcription 3): PMID 21801866, 22275310, 25070454, 21994466, 20886344, 20886344
- TACR2 (tachykinin receptor 2): PMID 20084281, 21537329, 21537329, 25015995, 23625042
- TAOK1 (TAO kinase 1): PMID 24766737, 23562811, 23259641, 22466098, 24067901
- TJP1 (tight junction protein 1): PMID 20058031, 21871020, 24325781, 22236013, 21930116
- TLR2 (toll like receptor 2): PMID 22192184, 21204854, 21224053, 24603458, 20624890, 23851050
- TLR4 (toll like receptor 4): PMID 21674704, 20214986, 20400476, 20637112, 21958077, 20498653
- TNF (tumor necrosis factor): PMID 20602997, 22550345, 23795660, 23500058, 24529703, 20089779
- TRAPPC9 (trafficking protein particle complex subunit 9): PMID 20719381, 23567781, 24747373, 20637112, 25021968, 21199330
- TSC1 (TSC complex subunit 1): PMID 21998011, 22828150, 23395091, 24894865, 24065530, 24067901

Compound: SODIUM SULFATE
